Organism: Homo sapiens
Source: Enrichr library Rare Diseases GeneRIF ARCHS4 Predictions
Set type: genes associated with a disease
Resource: https://www.ncbi.nlm.nih.gov/gene/about-generif

Genes (200):
ABCD1, ACOD1, ACSL1, ADGRE2, ADORA2A, AMPD3, AP5B1, APOBR, AQP9, ARAP1, ARHGAP31, ARHGEF11, B4GALT5, BCL3, C1QA, C1QC, C3AR1, C5AR1, CASP5, CCL3, CCL3L3, CCR1, CCR5, CCRL2, CD14,
CD163, CD274, CD4, CD40, CD68, CEBPB, CHMP4B, CLCF1, CMPK2, CREG1, CSF1R, CTSA, CTSB, CTSD, CTSH, CTSL, CTSZ, CXCL16, CXCL3, DHX58, DRAM1, DUSP5, EFHD2, EHBP1L1, EHD1,
EHD4, ELF4, ELL, EMILIN2, ENG, FCGRT, FFAR3, FLVCR2, FOLR2, FOSL2, FTH1, FTL, FURIN, GAA, GBP2, GM2A, GNAI2, GNS, GPR132, GPR84, GRAMD1A, GRINA, GRN, HCK, HELZ2,
HK3, ICAM1, IER3, IFI30, IFIH1, IFIT3, IFNGR2, IL10RA, IL13RA1, IL15RA, IL1B, IL1RN, IL27, IRAK2, IRF5, ISY1-RAB43, ITGAX, KMO, LACTB, LAMP1, LGALS9, LGMN, LILRB1, LILRB2, LILRB3,
LILRB4, LILRB5, LITAF, LRP10, LYN, MAN2B1, MAP2K3, MAPKAPK2, METRNL, MGAT1, MMP14, MMP19, MOB3C, MSC, MVP, MX2, MYO9B, NCF2, NFKB1, NFKB2, NFKBIE, NINJ1, NIPAL4, NOD2, NPL,
NUCB1, OASL, OGFR, OSCAR, PARP10, PFKFB3, PIK3AP1, PIK3R5, PILRA, PIM3, PLAUR, PLEKHM2, PLEKHO1, PLEKHO2, PML, PPARD, PPP1R18, PRKCD, PSAP, PTGS2, PTPN1, RAB7B, RELB, RHBDF2, RHOG,
RIPK1, RNF19B, S100A11, SBNO2, SERPINB2, SIGLEC1, SIGLEC9, SIRPA, SLAMF1, SLAMF7, SLC15A3, SLC2A6, SLC43A2, SLC49A3, SOCS1, SOCS3, SOD2, SPHK1, SPI1, SPSB1, SQOR, SRC, STAB1, STK40, STX11,
TAP1, TCIRG1, THEMIS2, TICAM1, TLR2, TLR8, TMBIM1, TMEM127, TNF, TNFAIP2, TNFRSF14, TNFRSF1A, TNFRSF1B, TNIP1, TOM1, TRAF1, TRIM25, TRIP10, TYMP, TYROBP, UNC93B1, VASP, VSIG4, ZC3H12A, ZNFX1

Set: Helminthiasis
